microRNA set: CCCUGAA
Species: Homo sapiens
Database: miEAA, miRBase Seed family mature

microRNAs (1):
- hsa-miR-345-3p
